# cAMP/PKA signal transduction

Organism: Rattus norvegicus
Source: Gene Ontology annotations
Aspect: biological process
Evidence codes: IBA biological aspect of ancestor; IDA direct assay; IEA electronic annotation; IMP mutant phenotype; ISO sequence orthology; ISS sequence or structural similarity

An intracellular signaling cassette that starts with production of cyclic AMP (cAMP) by adenylate cyclase (either transmembrane or soluble), which activates protein kinase A, and ends with activation of downstream effectors such as the transcription factor CREB that further transmit the signal within the cell.

Genes annotated directly (16):
- Glp1r (glucagon-like peptide 1 receptor): involved in, IMP PMID:10446905
- Akap7 (A-kinase anchoring protein 7): involved in, IMP PMID:17901878
- Creb1 (cAMP responsive element binding protein 1): involved in, IBA; IEA; ISO
- Ghrhr (growth hormone releasing hormone receptor): involved in, IDA PMID:10465288
- Srcap (Snf2-related CREBBP activator protein): involved in, IEA; ISO
- Gapdh (glyceraldehyde-3-phosphate dehydrogenase): involved in, IMP PMID:28258188
- Ptger4 (prostaglandin E receptor 4): involved in, IMP PMID:11278900
- Akap12 (A-kinase anchoring protein 12): involved in, IEA
- Ptger3 (prostaglandin E receptor 3): involved in, IMP PMID:11278900
- Akap6 (A-kinase anchoring protein 6): involved in, IMP (occurs in regular ventricular cardiac myocyte; part of regulation of cardiac muscle cell contraction) PMID:11179196
- Atf1 (activating transcription factor 1): involved in, IBA; IEA; ISO
- Edn1 (endothelin 1): involved in, IEA; ISO
- Adcy8 (adenylate cyclase 8): involved in, IDA PMID:8163524
- Crem (cAMP responsive element modulator): involved in, IBA
- Mroh2b (maestro heat-like repeat family member 2B): involved in, IEA; ISO
- Tcp11 (t-complex 11): involved in, ISS; ISO

Genes annotated directly: involved in, ISO (7):
Prkaca Scn11a Crebbp Ednra Ezr Pde4d Sfn

Identifier: GO:0141156
Synonyms: cAMP/PKA signaling cassette
Parent terms: is a intracellular signaling cassette
